Organism: Homo sapiens
Source: KEA3, prePPI library
Content: binding partners predicted by PrePPI

Interacting proteins (529):
AAK1, ABL1, ABL2, ACTN4, ACVR1B, ADORA1, ADORA2A, ADRA1A, ADRA1B, ADRA2B, ADRB2, AGRN, AIFM3, AKT1, AKT2, AKT3, ALK, ALOX12, AMHR2, ANKK1, ANKRD24, ANKRD37, ANKRD65, ANKRD9, ANKS4B,
ANKS6, ANXA6, ANXA7, APP, AQP2, ARAF, ARG2, ASB1, ASB10, ASB16, ATM, ATN1, ATP1A1, ATP1A2, ATP1B1, ATP2A1, ATP2A2, ATXN1, AURKA, AXL, BCL2, BCR, BEST2, BEST3, BMP10,
BMPR1A, BMPR1B, BMPR2, BMX, BRSK1, BRSK2, BSN, CACNA1A, CACNA1G, CACNA1H, CACNA1I, CACNA2D1, CACNG2, CAMK1, CAMK2A, CAMK2B, CAMK2D, CAMK2G, CAMKK1, CATSPER1, CATSPER4, CAV1, CAV3, CCK, CCN2,
CCNA1, CCNA2, CCNB1, CCND1, CCND2, CCND3, CCNE1, CCNF, CCNG1, CCNI2, CCNP, CCNY, CDC42BPA, CDC42BPB, CDC42BPG, CDK1, CDK11A, CDK11B, CDK13, CDK14, CDK2, CDK4, CDK5, CDK5R1, CDK5R2,
CDKL1, CDKN2A, CELF1, CHEK1, CHERP, CHRNA3, CHRNA4, CHRNA6, CHRNB2, CHUK, CIT, CLN6, CNKSR3, CNPPD1, CNTD1, CSNK1A1, CSNK1D, CSNK1E, CSNK2A1, CSNK2A3, CTNNB1, DAPK2, DAPK3, DCLK1, DCLK2,
DCLK3, DDR2, DES, DLG4, DOC2A, DOC2B, DRD2, DRD4, DVL1, DVL3, DYRK1A, DYRK1B, EDN1, EDN2, EDN3, EGFR, EIF2AK3, EP300, EPHA1, EPHA8, EPHB2, ERBB2, ERBB3, ERBB4, ERN1,
ERN2, ESPN, ESR1, ESYT2, F2, FAM171A2, FFAR1, FGF23, FGFR2, FLNA, FLT1, FXYD1, FYN, GABARAP, GAK, GCLM, GEMIN4, GHRL, GHSR, GIPR, GIT1, GJA1, GLRA1, GNA11, GNAI2,
GNAO1, GNAQ, GNB1, GRB2, GRID2, GRIK2, GRIK5, GRIN1, GRIN2A, GRIN2B, GRIN2C, GRIN2D, GRIN3B, GRK1, GRK2, GRK4, GRK5, GRK7, GRM1, GRM5, GSK3A, GSK3B, GUCY2D, HAP1, HBEGF,
HCN2, HCN4, HCRT, HDAC4, HIPK2, HIPK4, HOXA2, HRAS, HRC, HSP90AA1, HSP90AB1, HSPB2, HSPB7, HUNK, IBTK, IDUA, IFI6, IGF1R, IKBKB, IL13, IL1RAPL1, IL6ST, ILK, IRAK1, IRS1,
IRS2, IRS4, IRX5, ITPR3, JAK2, JAK3, JPH2, JPH3, JUN, KALRN, KANK2, KCNA5, KCNE1, KCNG2, KCNH1, KCNH2, KCNH3, KCNIP2, KCNJ12, KCNK4, KCNQ1, KCNQ4, KDR, KIT, KSR1,
KSR2, LATS1, LATS2, LCK, LGR4, LIMK1, LIMK2, LMCD1, LMTK2, LTBP4, LTK, MAP2K1, MAP2K2, MAP2K3, MAP2K5, MAP2K6, MAP2K7, MAP3K1, MAP3K10, MAP3K11, MAP3K12, MAP3K14, MAP3K2, MAP3K20, MAP3K3,
MAP3K4, MAP3K6, MAP3K8, MAP4K1, MAP4K2, MAPK1, MAPK11, MAPK12, MAPK14, MAPK15, MAPK3, MAPK4, MAPK6, MAPK8IP3, MAPKAPK2, MAPKAPK5, MARK2, MARK4, MAST1, MAST2, MAST3, MAST4, MATK, MBP, MCHR1,
MINK1, MKNK1, MKNK2, MOS, MYBPC3, MYBPH, MYC, MYH6, MYH7, MYL2, MYL3, MYL9, MYLK, MYLK2, MYLK3, MYOCD, MYRF, NCAN, NCOR2, NDUFA9, NEDD4, NEDD4L, NEK10, NEK6, NEK8,
NEK9, NFKBIB, NFKBIL1, NHERF1, NKX2-1, NKX2-5, NLGN3, NOS1, NOS2, NOS3, NOTCH1, NOX5, NPAS4, NPR1, NPR2, NRK, NTRK1, NUAK1, OBSCN, OGA, OPRD1, OPRM1, ORAI1, OXT, P2RX2,
P2RX3, P2RX4, P2RX7, PAK1, PAK2, PAK4, PAK5, PAK6, PARP10, PDE5A, PDGFRA, PDGFRB, PDPK1, PEAK1, PEBP1, PHKG1, PHKG2, PIM1, PIN1, PINK1, PKD1, PKD2, PKIA, PKN1, PLA2G6,
PLCG2, PLK1, PLK3, PLK5, PLN, PNCK, POU3F1, PPARGC1A, PPFIA3, PPP1R12A, PPP1R12B, PPP1R12C, PPP1R16A, PPP1R27, PPP3CA, PRKAA1, PRKAB1, PRKACA, PRKACB, PRKACG, PRKAR1B, PRKAR2A, PRKAR2B, PRKCA, PRKCB,
PRKCD, PRKCE, PRKCG, PRKCI, PRKCQ, PRKCZ, PRKD1, PRKD2, PRX, PSEN2, PSMD4, PTK2, PTK2B, PTK7, PTPN11, PXK, RAB3A, RAC1, RAF1, RARA, RET, RHOA, RIOK3, ROCK1, ROCK2,
ROR1, ROS1, RPS10, RPS6KA1, RPS6KA2, RPS6KA3, RPS6KA4, RPS6KB1, RPS6KB2, RYR2, SCNN1A, SCNN1B, SGK1, SGK2, SH2B2, SHC1, SHC3, SIK1, SIK3, SKI, SLC30A1, SLC30A5, SLC38A10, SLC8A1, SLC8A2,
SLC9A3, SLC9A5, SLC9C2, SMAD6, SMAD7, SMG5, SMN1, SMPD3, SNCA, SOCS1, SOCS3, SPEG, SQSTM1, SRC, SRF, SRI, SRPK2, SSTR2, STAT1, STAT3, STK11, STK24, STK25, STK32B, STK32C,
STK36, STK38, STK39, STK4, STK40, STRADB, TACR1, TAOK2, TBK1, TCAP, TEC, TESK1, TGFB1, TGFBR1, TGFBR2, TH, THRA, TK1, TNK2, TNNI1, TNNI3, TNNT1, TNNT2, TNNT3, TPM1,
TRAF2, TRIB3, TRIM28, TRIO, TRPC1, TRPV4, TSSK1B, TSSK2, TSSK3, TSSK4, TSSK6, TTBK2, TYK2, UBQLN4, ULK1, ULK2, ULK3, ULK4, VDR, VEGFB, WFS1, WNK1, YES1, YWHAB, YWHAE,
YWHAG, YWHAH, YWHAQ, YWHAZ

Kinase: DMPK (DM1 protein kinase)
